Organism: Homo sapiens
Source: Enrichr library ARCHS4 TFs Coexp
Set type: genes whose expression correlates most with the named gene across public RNA-seq samples
Resource: http://amp.pharm.mssm.edu/archs4

Genes (299):
ABCC6P1, AC002056.3, AC005262.4, AC006987.4, AC011742.3, AC013470.8, AC096649.1, ACCSL, ACTL8, ADAD1, ADAM20, AL590762.7, ALG1L9P, ALG6, AMBRA1, ARB2BP, ASB9P1, ASS1P11, ASTL, AURKA, AURKC, BCL2L10, BMP15, BMP6, BNIP3P13,
BNIP3P42, BOD1, BTF3P6, BTG4, C11orf40, CCDC150P1, CCDC24, CCDC27, CCDC73, CCNB3, CCNP, CDH12P1, CDH12P3, CDH12P4, CFAP58, COPB1, CPLX3, CSNK1A1P1, CSRP2, CTD-2062A1.2, CTD-2561J22.2, CTD-2583A14.1, CTD-3199J23.6, DCDC2, DCLRE1C,
DLGAP5, DMRTB1, DNMT1, DPPA3, DPPA3P2, DPPA5, EBLN1, EIF4E1B, EN1, ENO1P2, ERLEC1P1, ESF1, EYA1, EZHIP, FAM13A, FAM220A, FAM222B, FAM228A, FRG2B, GAPDHP31, GDF9, GEMIN5, GGACT, GNA14, GNAT2,
GPC3, GPHA2, GPR156, GPR39, GS1-21A4.2, GTF2A1L, GUSBP6, H1-1, H1-8, HMGB3P6, HNRNPA1P8, HNRNPKP3, HPF1, HSF2BP, HSPE1P18, HSPE1P7, HSPE1P9, JARID2, KB-1582A10.1, KDM1B, KHDC3L, KIF11, KIF14, KPNA7, KRT18P35,
KRT8P49, LAMP5, MAEL, MBL1P, MICAL2, MKRN6P, MORF4L1, MOS, MOSPD1, MTATP6P27, MTMR3, MTND4LP1, MYO1H, NCAPD2P1, NDUFB1P1, NEUROG3, NLRP11, NLRP13, NLRP2, NLRP4, NLRP5, NLRP8, NLRP9, NOXRED1, NPM2,
OACYLP, OOEP, OOSP1, OOSP2, OR8G5, OTX2, PABPN1L, PADI6, PAIP1, PCP4L1, PDE8B, PDPN, PKD1L3, PNLDC1, PPIAP20, PPIG, PPRC1, PROSER1, PSG2, PSMA6P2, PTTG1, RAB23, REC114, RIIAD1, RLF,
RLN1, RMP64, RNF34, RP1-253B10.1, RP1-261D10.1, RP1-95L4.4, RP11-114M5.3, RP11-123J14.1, RP11-126D17.1, RP11-14K2.1, RP11-15K19.2, RP11-161H23.10, RP11-162G10.1, RP11-219I21.1, RP11-227H15.7, RP11-236P24.1, RP11-244F12.1, RP11-255I10.1, RP11-306K13.1, RP11-321A17.3, RP11-323I15.2, RP11-329J18.4, RP11-3K24.3, RP11-416L21.1, RP11-427P5.3,
RP11-448N11.2, RP11-456P18.2, RP11-45P15.2, RP11-467L13.4, RP11-468H14.1, RP11-488C13.1, RP11-507K13.6, RP11-540B6.3, RP11-573G6.2, RP11-573M3.3, RP11-61F5.1, RP11-624D20.1, RP11-638I8.1, RP11-709A23.2, RP11-723O4.6, RP11-728C8.1, RP11-745A24.1, RP11-778J16.2, RP11-793K1.1, RP11-810P12.1, RP11-885L14.1, RP11-8P13.1, RP11-959F10.5, RP11-974F13, RP3-363L9.1,
RP3-408N23.4, RP3-454G6.2, RP3-509L4.3, RP4-535B20.2, RP4-800M22.4, RP5-1118D24.2, RPL12P43, RPL17P2, RPL17P3, RPL17P37, RPL21P24, RPL23AP11, RPL26P3, RPL35AP21, RPL35AP23, RPL35P6, RPL36AP39, RPL38P3, RPL39P36, RPL39P38, RPL7AP64, RPL7P52, RPL7P54, RPL7P55, RPL8P2,
RPL9P7, RPS12P21, RPS15AP36, RPS20P24, RPS20P25, RPS23P9, RPS24P6, RPS24P7, RPS3AP24, RPS3AP42, RPSAP20, RPSAP24, SAXO1, SCOCP1, SH2D4A, SHLD2P2, SIN3A, SLC38A8, SLC5A11, SLC6A5, SOHLH2, SOX30, SPDYC, SRSF3, ST13P10,
ST13P20, STAG2, STK33P1, SUPT20HL2, SVOPL, SYCP2L, TCL1A, TDRD1, TECTA, TENT4A, TET3, TEX14BP, TLE6, TMEM252, TMEM74, TOMM20P4, TPRXL, TRIM77, TUBB7P, TUBB8, TUBB8B, TUBB8P10, TUBB8P6, TUBB8P7, TUBB8P8,
TUBB8P9, TUBBP5, TXNP1, UBE2L4, UBE2Q2, UBL5P2, UNC13C, UNKL, UPF3B, USP2, WEE2, ZAR1, ZAR1L, ZC2HC1B, ZNF14, ZNF215, ZNF597, ZNF610, ZNF676, ZNF840P, ZP1, ZP2, ZP3, ZP4

Gene set: CPSF4L human tf ARCHS4 coexpression
